Organism: Homo sapiens
Source: CellMarker 2.0
Tissue: Liver
Condition: normal

Marker genes (7):
- CD24 (CD24 molecule): experiment (PMID 33268509)
- EPCAM (epithelial cell adhesion molecule): experiment (PMID 33268509)
- JAG1 (jagged canonical Notch ligand 1): experiment (PMID 33268509)
- KRT19 (keratin 19): experiment (PMID 33268509)
- SOX9 (SRY-box transcription factor 9): experiment (PMID 33268509)
- TACSD2: experiment (PMID 33268509)
- TACSTD2 (tumor associated calcium signal transducer 2): reported as TROP2; experiment (PMID 33268509)

Cell type: Hepatic progenitor cell, Liver
Papers: Transcriptomic profiling across the nonalcoholic fatty liver disease spectrum reveals gene signatures for steatohepatitis and fibrosis. Science translational medicine 2020 (PMID 33268509)
